PMC8113490-41467 2021 23055 MOESM6 ESM.xlsx-Figure 6-Up 3
Homo sapiens, Enrichr library Rummagene signatures

Study: PMC8113490
Set type: gene sets mined from supplementary tables of open-access papers
Resource: https://rummagene.com/

Labelled up (93):
MYT1 AKR1C2 RASSF5 NALF2 SNX22 FRRS1L SALL2 RASA4B NAP1L2 TSPAN8 GRB7 ANO6 AKR1C1 SDC2 LASP1 MAP7D2 SULT1A2 RASSF2 N4BP2L1 TSPOAP1 PRR16 ANO1 APELA IFIT2 AKR1C4
UPK3BL1 SI PNMA8A BLNK APOH EFNB3 FMN2 PAK6 SULT1A4 SAMD5 GSN DCLK1 IL17RD UBE2L6 LPCAT4 FBLN2 HTRA3 ADAMTSL1 CYP2W1 RASA4 AKR1C3 SLC18B1 LRTM2 NEURL3 CTSH
SERPINI1 GRIP2 KIF12 DOCK2 RPS12 CACNA2D2 CRTAP SLC16A10 BTG2 ALDH2 C1R CPLX2 LIX1L SULT1A3 SYTL5 OGDHL SULT1A1 RARG SATB1 SGCB MCAM BTN2A3P PGM2L1 PBLD BTN2A2
ERBB2 APBB1 CAMK2N1 PLTP PBX1 GASK1B CLSTN3 IHH ARHGEF25 HHAT CEP126 GNG2 SYNGR1 BTN2A1 SLC17A4 VTN BUB1B-PAK6 RGL3
